Set: PMC7616986-EMS181817-supplement-Supplemenatry_tables.pdf-397-SIX3_AS1_SIX3
Species: Homo sapiens
Database: Harmonizome dataset Rummagene Transcription Factor Associations 2026
Study: PMC7616986
Set type: transcription factor
Association: gene-transcription factor associations from automated text-mining of biomedical literature
Measurement: association by text-mining

Genes (23):
B3GNT4, C6orf163, CCDC102B, CCDC121, DHFR2, DYNLT5, EIF5A2, HELQ, IGBP1, MAGI2, MYT1L, NCOR2, PCDHGB4, PCYT1B, PIP4K2B, PTX3, SERHL2, SLC9B2, TMEM63A, TPH1, UNK, ZNF146, ZNF385A
